# anterior pharynx

Organism: Homo sapiens
Source: Harmonizome dataset TISSUES Text-mining Tissue Protein Expression Evidence Scores
Set type: tissue
Association: protein-tissue associations from automated text-mining of biomedical literature
Measurement: association by text-mining

Genes (23):
APH1A NCSTN PSENEN PSEN1 PSEN2 APEH HIGD1A NOTCH1 TMED10 SYVN1 SCAP APP NT5C1A HM13 RER1 BACE1 BMP1 TPM3 ADAM10 YY1 SAG BSG FOXM1
